# protein complex involved in cell adhesion

Organism: Homo sapiens
Source: Harmonizome dataset COMPARTMENTS Text-mining Protein Localization Evidence Scores
Set type: cellular component
Association: protein-cellular component associations from automated text-mining of biomedical literature
Measurement: association by text-mining

Any protein complex that is capable of carrying out some part of the process of cell-cell adhesion. (Gene Ontology, GO_0098636)

Genes (583):
FN1, SEBOX, ITGA4, VCAM1, ITGA2, TGFB1, SELL, CD47, LAMB2, ICAM1, SPP1, ITGB1, TNC, CD44, ITGA6, ITGA5, MADCAM1, ITGAL, PXN, THBS1, ITGAV, MMP9, AKT1, ITGA1, CD151,
ITGA3, VCL, MMP2, SRC, COL17A1, ITGB2, ITGAE, ITGB3, CDH1, CD4, SELP, PDGFB, CD58, ITGAM, SELE, ITGA2B, OR10A4, RAC3, RAC1, ITGB4, ADAM2, PTK2, CD36, ICAM2, CD9,
VWF, ITGB7, CXCR3, ICAM3, TSPAN1, ICAM4, PLAU, ITGAX, COL7A1, RTN4R, SELPLG, IBSP, TNF, LAMA2, RRAS, LAMA4, MMP13, VEGFA, LGALS3, DAG1, MMP14, CCL25, ITGB6, GP6, NPNT,
PHYH, SYK, ITGA11, FGF2, TMLHE, CD34, IGF1, NMRK2, ILK, NID1, LAMA3, SCARB2, PLCG2, LAMC2, SDC4, ZNF354B, ITGA7, GOLPH3, TGFB3, IL1R1, MERTK, ITGA9, THBS2, MFGE8, SCARB1,
TMC6, TLN1, CXCL12, COL18A1, TOX4, MGAT5, RPSA, GRB2, AGPAT4, TK1, ITGA8, IGBP1, GAS6, CD82, CDC42, COL4A3, MGAT3, ADAM8, SDC1, GPX2, CD79A, ANGPT2, BHLHE22, AGPAT3, MMP1,
TIMP2, CD81, EMCN, HOXD3, C5AR1, MMP3, HGF, CIB1, LRPAP1, ADAM12, DCN, FERMT3, RAB11FIP1, TSPAN8, ERBB2, ITGB8, KDR, DMD, EGFR, FUT8, IVL, FBN1, MET, NISCH, MMP25,
IGFBP1, MMP10, COL4A2, CD63, CIB3, MIA, ISM1, CD101, RAB25, CIB4, CCN1, VAV3, SEMA7A, DDR1, GALNT15, DOCK1, CSF1R, ADAM15, B3GNT6, PLG, AK7, TNS1, ADAM21, PSMC6, CCR7,
MCAM, JUN, COL4A1, PKP1, JAM3, SIRPA, APBB1IP, GPR176, F2R, CFC1, NCAM1, SSH2, SSH3, RIPOR2, PAK1, HECA, MST1, IGF1R, MFAP5, CBL, TGFBI, PTAFR, PTPN11, PADI3, COL25A1,
NKX2-3, ARHGAP35, ADAM9, LYPD3, CRK, PTGS2, DST, PROM1, SPSB1, MYF5, MGAM, BCAM, PKD1, EMILIN1, BSG, PAX3, PTPN3, PKN1, PLPP3, IGFBP2, HBA1, HBA2, IRS1, CSPG4, NFKBIA,
MAPK10, PTGFRN, TNFSF11, JAM2, AIF1, MAPK14, RAB21, IL1B, EMILIN2, CCL7, KRT13, CEBPZ, MDK, L1CAM, TIMP1, NEDD9, HOXA10, FLT1, SDC2, THPO, CDH2, HACD1, PCLAF, EIF4A2, ACP3,
CADM1, ESAM, VEGFC, FYN, GDNF, TXNDC9, CAV1, SFN, ADRA1D, PLXNC1, CYTH1, ZHX2, CNTN1, IFNGR1, KRT16, TGM2, ALPG, ALPL, ALPP, IL7R, MMP26, NTN4, STATH, FPR2, CXCL8,
VAV1, BMP2, MAP3K1, CNST, FGFR1, SERPINE1, SPRR3, CIB2, HBEGF, CXCL10, TP63, LYVE1, KRT1, CLEC7A, EPB41, THY1, PLAUR, BMP1, RAG2, SSH1, SAT1, ADAMTS13, MMP19, LAMA5, FHL2,
IL4, SFMBT1, LPAR2, ITGB5, MRPL49, NGF, EPHB1, STX2, GPR17, ETS1, ADGRB1, PDLIM4, P2RX7, DAB2, CCL15, JAML, FUT7, LAMB3, CPB2, MYH11, CAVIN2, MLN, PTBP2, CCR3, CD53,
PTPN2, PTPN6, LAD1, MAPRE1, FAP, ERBB3, GAL, HRAS, SGCD, ZP3, CPA6, STAB2, VLDLR, NRCAM, CCL11, CLPS, PEPD, CXCR2, ST3GAL3, DPF2, PIK3C2B, PMP22, AR, MYOM1, LTBR,
HUWE1, CTSK, RUNX3, MAP2K1, CSHL1, PKD1P6, CPB1, FGR, COPS5, IAPP, GLIS2, KLC2, MIR4315-1, MIR4315-2, FERMT1, PSMC2, ST6GAL1, CHAD, AKAP1, ALB, FERMT2, IGF2, HOXA11, RELN, CCR2,
ANGPT1, PPP3R1, IL15, BEND3, CD40LG, IL1RAP, PTGIS, MPI, CAND2, PLBD2, NOX1, IL2, FBLN2, MOG, F10, ST6GAL2, SLCO1B3, CCR5, CD5, CDKN1B, SOS1, CD276, MCOLN1, AGT, INPP5D,
PLXNB1, RHOA, CNN1, FBLN1, MAPKAPK5, PRF1, SMAD4, FPR1, CCR1, HCK, RTKN, PRX, SLC18A3, HSPA8, FMOD, S100A8, TBXAS1, TRIP10, IL5, PLEC, UTRN, ADAM33, KLC3, ADAM23, ACAN,
BET1, CXCL14, OSTC, ITGB1BP1, NKX2-2, CTSG, TAGLN, OMD, DOCK2, PAX1, TFDP3, NEUROD1, RBSN, LAMB1, DSC2, CCR6, WNT7B, CEACAM6, SLAMF1, ADAM19, ERVW-1, GP9, HPX, ADAM28, CLIP1,
HOXB9, CFLAR, CCN3, TRNAU1AP, HES4, LUM, KRAS, LGALS8, CGN, ADGRL1, CXADR, ENPP2, BGLAP, CALCR, CCT4, JMJD6, PDCD6IP, RAPGEF3, DOCK5, BCL2, LOX, ADORA2A, KCNMA1, CCL19, EFEMP2,
KRT15, ARHGAP5, CD24, GPANK1, AXL, AKAP13, TNFRSF14, NCF2, KHDRBS1, IKBKB, TIAM1, HADH, RALA, DIAPH2, CYP2C9, PACSIN2, TXNRD2, LRP6, S100A4, ARF3, SLCO1B1, CSF2, GYPA, VPREB1, SP8,
TPD52, RALGDS, KRT9, CD37, FYB1, SEMA3C, CXCR4, COL5A1, VAV2, AFDN, C3, CCL3, NAA10, GPR135, MAP3K7, FHL1, CAMK2G, PTHLH, MMP8, CCL5, FOS, S100A9, MDC1, DYNLRB1, PTK2B,
NPHP1, MPO, CDR2, IL1A, KRT14, CXCR5, TIMP4, HSP90AA1, ADRB3, RPE65, EPB41L1, IFNA2, MATN1, RAB4A, PDGFRB, CDR1, LCP2, PTPRA, CMA1, DNM2, CCN2, MPL, TP53, CD52, RECK,
CXCL13, MAPK3, CORO1A, FCGR2A, SMAD2, ADIPOR2, IRS2, CD55, ANXA2, EMP2, EBF1, PTPA, TNFRSF11B, DDR2, IFNB1, NFAT5, OSCAR, ANXA1, SPARC, CSK, NGFR, PTPN12, RASA1, TYRO3, SH3BP5,
PRKD1, PLEK, BGN, COMP, FBXO17, KRT19, OSM, NFASC
